# Pontocerebeller Hypoplasia

Organism: Homo sapiens
Source: Harmonizome dataset DisGeNET Gene-Disease Associations
Set type: disease
Association: gene-disease associations curated from genetic association studies
Measurement: genetic association by data aggregation from genome-wide association and other genetic association studies

Genes (20):
VRK1 CHMP1A MKRN2OS KIF26B SEPSECS RARS1 TRIP13 RARS2 TSEN15 EXOSC3 TSEN34 AGTPBP1 EXOSC9 TSEN54 TFPI TSEN2 EXOSC8 ASXL3 DARS1 DARS2

Link: https://www.disgenet.org/browser/0/1/0/C1843504
